Organism: Canis lupus familiaris
Source: miRDB v6.0
Method: targets predicted by MirTarget, scored from 50 to 100; a score above 80 is most likely real

Predicted targets, score 80 to 90 (22):
FYCO1, SLC25A51, EFEMP1, IQCH, SBF2, CREBRF, IPO4, HSPA1A, MBNL2, COX11, ITGB8, CNIH1, PRKN, CNOT9, CD28, REPS2, PDK4, UGP2, NRP1, PTGS2, GGACT, POLH

Predicted targets, score 90 to 100 (17):
PMFBP1 LOC102153143 UBE2W MBNL3 SAMD8 MCM9 TM2D1 PIK3CA CARF SLC38A1 SAR1A CBLN4 IMPA1 PIAS2 TMEM156 FGD4 SPRING1

Transcript models since retired from RefSeq, score 80 or more (59):
- XM_003433362
- XM_003435472
- XM_005615593
- XM_005616882
- XM_005619075
- XM_005619270
- XM_005622227
- XM_005622228
- XM_005622837
- XM_005622840
- XM_005622842
- XM_005625593
- XM_005626118
- XM_005626153
- XM_005626353
- XM_005626841
- XM_005628606
- XM_005629427
- XM_005632634
- XM_005636994
- XM_005641169
- XM_005641170
- XM_005641171
- XM_005641174
- XM_005642181
- XM_005642182
- XM_005642183
- XM_014107468
- XM_014107469
- XM_014108580
- XM_014109270
- XM_014109506
- XM_014109507
- XM_014109509
- XM_014109511
- XM_014111013
- XM_014111609
- XM_014111610
- XM_014111700
- XM_014111703
- XM_014112033
- XM_014112915
- XM_014113855
- XM_014115429
- XM_014115430
- XM_014115432
- XM_014115910
- XM_014118471
- XM_014119017
- XM_014119018
- XM_014119019
- XM_014119734
- XM_014119990
- XM_014120777
- XM_014122592
- XM_544740
- XM_844298
- XM_845564
- XM_853513

microRNA: cfa-miR-8816
